Transcription factor: SMAD3 (SMAD family member 3)
Organism: Homo sapiens
Source: UniBind robust binding sites (part 2 of 5)
Method: ChIP-seq peaks with a well-placed motif match, within 1000 bases of a transcription start site; from most of the collection's experiments

Genes with a site, most supported first, continued:
ZNF799, ENSG00000268744, ZNF443, ENSG00000268870, ENSG00000269693, TNPO2, AC018761.3, ADGRL1-AS1, TECR, KLF2-DT, ANO8, GTPBP3, AC092067.1, TSSK6, NDUFA13, ENSG00000258674, AC008798.2, ZNF792, SBSN, NFKBID, WDR62, THAP8, ZFP30, CATSPERG, ENSG00000267375,
FBXO27, ZNF546, PLD3, C19orf47, ACTMAP, PCAT19, LYPD3, ZNF235, CEACAM19, RELB, LOC105372424, LOC93429, PPP5D1P, CALM3, ENSG00000278999, TPRX2, ZNF114, AC026803.2, ENSG00000267019, DKKL1, RPL13A, MIR4751, ZNF175, FPR1, ZNF616,
ENSG00000224579, ZNF787, ZNF8-ERVK3-1, ZNF8-DT, ZNF8, TRIM28, RN7SL525P, TMEM18, AC108488.1, AC092687.2, ATAD2B, UBXN2A, DTNB, FOSL2, RASGRP3, QPCT, RNU6-951P, LINC02613, SIX2, TTC7A, MCFD2, EPCAM, ACYP2, ENSG00000289065, LGALSL,
ENSG00000223935, SERTAD2, ENSG00000288986, RN7SL635P, VTRNA2-2P, APLF, FBXO48, RAB11FIP5, AC010913.1, ENSG00000287250, PCGF1, RETSAT, ELMOD3, VAMP5, MRPL35, CYTOR, ENSG00000284879, MIR4435-1, ENSG00000233275, NEURL3, CREG2, LIMS1-AS1, RANBP2, AC011753.2, MTLN,
ENSG00000231747, PAX8-AS1, TMEM37, LOC124907880, NIFK, ERCC3, AC068282.1, LIMS2, PLEKHB2, AC018678.1, ENSG00000229143, LINC01931, ACVR1, MARCHF7, AC009961.1, LOC124900531, OSGEPL1, OSGEPL1-AS1, GLS, COQ10B, ENSG00000237892, CNPPD1, RETREG2, ENSG00000290093, DNPEP,
STK11IP, MFF, MFF-DT, RNU6-268P, ENSG00000230385, ARMC9, AC017104.1, LINC00471, RNU6-107P, RAB17, RAB17-DT, AC012076.1, ANKMY1, DDRGK1, ENSG00000252096, ENSG00000224711, ENSG00000279164, ID1, ENSG00000289875, AHCY, ENSG00000231034, TRPC4AP, CNBD2, MIR6871, ZHX3,
OSER1, OSER1-DT, R3HDML, TOMM34, PI3, TNNC2, EYA2-AS1, NCOA3, ENSG00000234967, SLC9A8, AURKA, CSTF1, LOC105372703, EEF1A2, PTK6, TCEA2, LTN1, USP16, AF129075.2, KRTAP21-3, TIAM1, LOC124905013, SETD4, ENSG00000236677, DYRK1A,
B3GALT5, AF064860.1, TFF1, AC000068.2, COMT, MIR4761, LINC01637, ENSG00000289564, ENSG00000253242, SNRPD3, GUCD1, GGT1, LINC01638, CHEK2, XBP1, CYTH4, ANKRD54, MIR658, POLR2F-AS1, LOC107985563, KRT18P23, BRD1, EGOT, ENSG00000291007, THUMPD3,
AC026191.1, FANCD2, ENSG00000291078, TMEM40, TMEM43, XPC, LSM3, TBC1D5, NEK10, OSBPL10-AS1, OSBPL10, ZNF860, RPL14, LZTFL1, ZNF589, SHISA5, IP6K2, P4HTM, LOC124909376, QRICH1, ENSG00000290315, APEH, ENSG00000273356, DCAF1, ENSG00000242849,
GNL3, PBRM1, TKT, DENND6A, DENND6A-DT, SLC25A26, FRMD4B, MITF, PHLDB2, AC026341.1, ARHGAP31-AS1, ENSG00000275348, MYLK, TPRA1, FAM86HP, AC097105.1, AC010207.1, MRPS22, ZBTB38, U2SURP, U2SURP-AS1, TM4SF4, ENSG00000289885, AC068985.1, LINC01322,
AC026316.2, NCEH1, AC108667.2, LINC02015, USP13, AC083801.2, IGF2BP2, TRA2B, AC080129.1, TNK2, FGFRL1, JAKMIP1, C4orf50, JAKMIP1-DT, SH3TC1, RNA5SP152, CLNK, MED28, MED28-DT, ATP5MGP3, PCDH7, N4BP2, ENSG00000205794, RPL37P14, ENSG00000289761,
NIPAL1, CNGA1, DCUN1D4, ENSG00000283156, ENSG00000290817, PAICS, PPAT, FTLP10, RUFY3, RNU6-784P, AC009570.1, ADAMTS3, ANKRD17, ODAPH, AC092674.1, BMP2K, ANTXR2, GPAT3, FAM13A, ADH5, LOC100507053, ENSG00000288685, ANK2, USP38, USP38-DT,
RN7SKP235, PRMT9, ARHGAP10, DDX60L, AGA-DT, LINC01098, WWC2-AS1, ACSL1, ZFP42, AC027335.1, MYO10, AC026785.3, SLC1A3, OSMR, ENSG00000249740, PELO-AS1, ENSG00000249069, ESM1, AC034238.2, ANKRD55-AS1, SREK1IP1, CWC27, ENSG00000248288, FCHO2, ENSG00000272081,
HEXB, AC024587.2, FER, PJA2, LOC105379130, ATG12, AP3S1, TNFAIP8, RAPGEF6, IL4, GDF9, UQCRQ, AFF4, AFF4-DT, JADE2, SAR1B, SEC24A, TGFBI, HNRNPA0, ENSG00000287067, VTRNA1-2, ENSG00000288892, PCDHGC5, RBM27, RBM27-POU4F3,
C5orf46, RPS14, G3BP1, LOC100652758, RNF145, LINC01932, PANK3, LOC100128059, ENSG00000288737, MXD3, ZFP62, ENSG00000230438, ENSG00000216657, ENSG00000230570, EEF1E1, LOC105374910, ENSG00000265818, TDP2, ACOT13, H4C2, H2BC5, ENSG00000289117, HMGN4, ZNF391, HLA-V,
RNF39, ENSG00000237775, SFTA2, ENSG00000233529, ENSG00000288587, MICB-DT, ENSG00000289637, CFB, ATF6B, LINC03219, ENSG00000289559, SPDEF, TAF11, MIR7111, MTCH1, ENSG00000237947, TOMM6, BYSL, MED20, ENSG00000288721, MAD2L1BP, GCLC, PTP4A1, AL135905.1, LOC128125822,
ENSG00000290002, CD109, CD109-AS1, ENSG00000279659, LINC02542, RNU6-1106P, WASF1, CDC40, ENSG00000217041, AMD1, TRAF3IP2, ENSG00000236347, RWDD1, ENSG00000289304, HSF2, RBM11P1, AHI1, AHI1-DT, PDE7B-AS1, ENSG00000234147, SYNE1-AS1, CNKSR3, LOC101928868, SYNJ2, ENSG00000286805,
RNU6-730P, SFT2D1, LOC100289495, ERMARD, DYNLT2, AL596442.2, GPER1, FAM220A, SMIM10L3, RPA3, AGR2, RAPGEF5, IL6, IL6-AS1, KLHL7, ENSG00000230658, TRA2A, SKAP2, ENSG00000253552, ENSG00000251999, AC008080.3, YAE1-DT, YAE1, PURB, AC004854.2,
UPP1, ENSG00000290729, SEMA3E, MIR4652, ENSG00000278388, KPNA7, PDAP1, BUD31, ZSCAN25, CYP3A5, ZKSCAN1, ZSCAN21, ZNF3, AGFG2, LRCH4, FBXO24, PLOD3, ZNHIT1, ENSG00000228393, RINT1, AC005050.3, DNAJB9, THAP5, LOC128031837, ENSG00000288640,
FAM3C, AHCYL2, TRBV7-3, RNY3, ZNF786, REPIN1, DNAJB6, AF131216.5, PSD3-AS1, CSGALNACT1, AC105206.1, SCARA5, LOC101929470, AC124067.2, RPL7AP80, PLAT, ENSG00000253186, ENSG00000286878, AC018607.1, AC084082.1, CA13, ENSG00000258256, OTUD6B, OTUD6B-AS1, STK3,
SLEAR, ENSG00000253669, CTHRC1, AC108136.1, NDUFB9, TATDN1, RN7SL329P, ENSG00000253543, ENSG00000278324, ENSG00000254275, GSDMC, AF228727.1, PTP4A3, LOC100310756, SACK1H, EPPK1, KANK1, RNU6-1327P, ENSG00000228322, RCL1, CDCA4P1, FOCAD-AS1, IL11RA, AL512604.3, EBLN3P,
PABIR1, KLF9, TMC1, PSAT1, RPS20P25, AL161447.2, ISCA1, LINC01508, RNU6-1160P, SLC71A3P, KRT18P13, RNF20, PGAP4, PALM2AKAP2, DNAJC25, DNAJC25-GNG10, LRRC37A5P, PRPF4, CDC26, ATP6V1G1, DELEC1, SLC25A25, CERCAM, ZDHHC12, ENSG00000223478,
NUP188, DOLK, MED22, RPL7A, LINC01451, AJM1, ENSG00000148362, SSNA1, ANAPC2, EHMT1, ARRDC1-AS1, CRLF2, CSF2RA, BX842570.1, RNU6-800P, TRAPPC2, GEMIN8, SYAP1, EIF1AX, ACOT9, ENSG00000214111, CDK16, TIMP1, SNX12, DIAPH2,
DIAPH2-AS1, SRPX2, SLC25A53, ACSL4, ALG13, IL13RA1, NKRF, ENSG00000289864, CUL4B, RTL8A, ARHGEF6, RPL10, AC245140.2, ENSG00000290385, HES4, RNF223, CDK11B, FO704657.1, ARHGEF16, ICMT-DT, TNFRSF9, PARK7, ENSG00000232848, CASP9, DNAJC16,
FBLIM1, CROCCP3, ENSG00000226664, HNRNPR, PITHD1, ELOA-AS1, RPL26P8, AL445648.1, SYTL1, EYA3, RCC1, EPB41, AL357500.1, MECR, RN7SL371P, RBBP4, TSLIG1, SYNC, S100PBP, YARS1, ENSG00000279179, TRIM62, LOC100422287, PSMB2, CDCA8,
RNU7-121P, CAP1, PPT1, AL356379.2, NFYC, ENSG00000272145, CTPS1, LOC128125817, ERI3, PLK3, BTBD19, POMGNT1, PDZK1IP1, CC2D1B, AL513218.2, GLIS1, DHCR24, ENSG00000233203, AC096536.2, FGGY, HSD52, ENSG00000286429, LINC01359, SERBP1, RNU6-1031P,
ANKRD13C, ANKRD13C-DT, ZRANB2, ZRANB2-DT, MGC27382, ADGRL2, SSX2IP, GBP3, ZNF644, EVI5, TMED5, CCDC18, BCAR3, MIR760, F3, ENSG00000288736, LINC01776, NTNG1, ENSG00000235045, GSTM3, STRIP1, RAP1A, MAGI3, ENSG00000225650, CSDE1,
MIR942, NBPF8, ENSG00000290121, NBPF20, GPHRA, NBPF25P, LOC124900456, BOLA1, H2AC21, ECM1, RN7SL600P, MCL1, PRUNE1, MINDY1, RFX5, RFX5-AS1, ENSG00000234614, AL450992.1, TCHHL1, SPRR1A, SPRR3, ILF2, INTS3, LOC101928059, ADAR,
DCST1-AS1, GON4L, LOC124904686, ARHGEF2, ENSG00000288835, AL590666.4, ENSG00000233712, SLAMF9, SH2D1B, RGS4, LOC127814295, RPS2P10, MIR3658, TADA1, CD247, GPR161, ENSG00000227722, ATP1B1, FIRRM, METTL18, PRDX6-AS1, C1orf220, AL137796.1, RNASEL, ENSG00000289099,
RGL1, ARPC5, LINC01036, RGS2, ASPM, PPP1R12B, ENSG00000228288, AC098934.4, LINC01353, SOX13, AL592146.2, LRRN2, MIR135B, DYRK3, DYRK3-AS1, ENSG00000231648, ENSG00000203706, AL356310.1, AC092803.1, AC092803.4, LINC00210, HHIPL2, RNU6-1008P, CNIH4, TMEM63A,
LINC02815, RN7SKP276, NUP133, ENSG00000223635, MIR1182, PCNX2, ENSG00000251508, AL122008.1, TBCE, LOC124904559, LGALS8, HEATR1, AL359259.1, ENSG00000238085, AL359764.2, MAP1LC3C, HNRNPU, BX323046.1, NLRP3, OR2AJ1, AL356433.1, GDI2, AL596094.1, ENSG00000279575, ENSG00000235410,
FAM107B, SLC39A12, AL590378.1, ENSG00000277563, ENSG00000289350, ABI1, SVIL, LOC124902403, ENSG00000288874, DNM1P17, RN7SL241P, MAP3K8, ENSG00000289874, ITGB1, MIR3611, CSGALNACT2, CSGALNACT2-DT, RNU6ATAC11P, RASSF4, TMEM72-AS1, BMS1P1, ENSG00000254929, FRMPD2, CISD1, RHOBTB1,
LOC107984236, ENSG00000289487, SRGN, ENSG00000235645, AIFM2, PALD1, ADAMTS14, SLC29A3, CHST3, ZNF503, ZNF503-AS2, AC010997.3, RPS24, ENSG00000280134, ENSG00000270874, RNU1-19P, ENSG00000271880, AL136982.7, FAM25A, SHLD2, GLUD1, PANK1, ENSG00000237417, NOC3L, SORBS1,
TM9SF3, ARHGAP19, ARHGAP19-SLIT1, ANKRD2, PI4K2A, DNMBP-AS1, CHUK, ENSG00000227492, NFKB2, ENSG00000166272, BORCS7, ENSG00000270316, AL358790.1, STN1, SHOC2, BBIP1, GPAM, ENSG00000288938, HABP2, HSPA12A, SHTN1, AC023283.1, ENSG00000213574, ENSG00000234569, BAG3,
ENSG00000226864, AL731566.3, FAM24B-CUZD1, OAT, AL731577.2, ENSG00000289280, EDRF1, EDRF1-DT, AL158835.2, LINC00601, PWWP2B, INPP5A, IFITM3, SIGIRR, TSPAN4, SYT8, KCNQ1, KCNQ1-AS1, ZNF195, PGAP2, TRIM6, TRIM5, SMPD1, MRPL17, ZNF143,
ZNF143-AS1, SWAP70, SBF2, LINC02547, RRAS2, UEVLD, ENSG00000284969, CD59, ENSG00000255427, PAMR1, FJX1, AC044839.2, ENSG00000289990, CHRM4, AC018410.2, KBTBD4, NDUFS3, ENSG00000254780, LOC102723575, LINC02739, ENSG00000255139, MS4A5, TMEM138, CYB561A3, CHRM1,
NAA40, SLC22A11, NRXN2, CAPN1, CAPN1-AS1, POLA2, ENSG00000285816, AP000944.6, ENSG00000290057, KAT5, OVOL1-AS1, ENSG00000254596, AP001885.2, POLD4, RPS6KB2, LTO1, PPFIA1, ENSG00000289074, SHANK2, FAM86C1P, ENSG00000291186, RNF121, XNDC1N, XNDC1N-ZNF705EP-ALG1L9P, CLPB,
LIPT2, UVRAG, GAB2, PRCP, DDIAS, RAB30, DLG2, TMEM126B, SMCO4, CEP295, TAF1D, BKGD, ENSG00000284057, ENSG00000245552, WTAPP1, MMP1, MMP3, MMP13, LINC02552, IL18, NXPE2, APOA5, UBE4A, IFT46, PHLDB1,
AP000941.1, BCL9L, VPS11, LOC124902769, RNF26, USP2-AS1, USP2, SC5D, RNU6-592P, JHY, OR6M2P, ENSG00000290781, ENSG00000229386, ENSG00000290695, OR8Q1P, ROBO4, SLC37A2, ENSG00000149557, RPUSD4, SIRAL1, ETS1, MIR6090, ENSG00000289223, RAD52, AC004803.1,
LINC00940, TEAD4, NCAPD2, MRPL51, CHD4, MLF2, USP5, ENSG00000111671, RPL13P5, MIR200CHG, PEX5, AC018653.1, RPS20P28, ENSG00000279865, BORCS5, LOH12CR2, RPL13AP20, LINC01559, AC092112.1, ENSG00000244573, ARHGDIB, STRAP, DERA, LINC02955, BCAT1,
ENSG00000255921, ITPR2, ENSG00000290042, MRPS35, ENSG00000256377, CCDC91, AC022364.1, DENND5B, BICD1, BICD1-AS1, YARS2, AC087588.3, SLC38A2-AS1, SLC38A4-AS1, PCED1B-AS1, AC004241.4, ENSG00000269514, RND1, KMT2D, RNU6-1273P, ATG101, TNS2, TNS2-AS1, PRR13, ENSG00000257379,
ENSG00000285692, HOXC11, TMT1B, MMP19, RAB5B, ERBB3, AC034102.7, IL23A, R3HDM2, METTL1, EEF1AKMT3, ENSG00000257921, TBK1, AC135279.4, AC025423.1, TBC1D15, ENSG00000257497, NAP1L1, OSBPL8, ENSG00000257526, AC027288.1, PAWR, SNRPGP20, DUSP6, BTG1,
ENSG00000245904, CLLU1, ENSG00000266923, PGAM1P5, TMPO, TMPO-AS1, ARL1, TTC41P, HSP90B1, MIR3652, UQCC6, AC089985.1, POLR3B, RIC8B, ENSG00000257545, AC007695.1, SELPLG, MYL2, AC073575.2, NAA25, TRAFD1, RPL7AP60, PTPN11, SLC8B1, PLBD2,
TBX3, AC009803.2, BICDL1, RPS20P31, DYNLL1, NRAV, AC084018.1, VPS33A, ENSG00000256861, ARL6IP4, AC145423.3, ENSG00000279283, PUS1, ENSG00000255992, SNORA49, GOLGA3, ZNF891, ZNF10, ENSG00000256825, GJB2, LOC101927375, PSPC1P2, ENSG00000232117, FRY, STARD13,
AL627232.1, ENSG00000288767, SPART-AS1, LINC00547, WBP4, SMIM2-AS1, AL359706.1, SUCLA2, MED4, CAB39L, SETDB2, INTS6, INTS6-AS1, COMMD6, SLITRK6, ENSG00000289204, ENSG00000286334, AL359502.2, GPR183, NALCN, AL445649.1, ENSG00000229938, AL356019.2, OSGEP, APEX1,
RNASE7, NDRG2, TRAV12-2, TRAV26-1, TRAV32, PRMT5, PRMT5-DT, HAUS4, MIR4707, ENSG00000280129, PSMB11, DCAF11, RNF31, ENSG00000259529, ADCY4, NFATC4, SCFD1, SRP54, ENSG00000258704, NFKBIA, AL121790.2, PRPF39, PRPF39-DT, MIS18BP1, DNAAF2,
SOS2, MAP4K5, ATL1, SAV1, ENSG00000289866, GNPNAT1, GNPNAT1-DT, ENSG00000258993, KTN1, ENSG00000258563, LINC03033, LINC01303, RHOJ, ESR2, HSPA2-AS1, PIGH, RDH11, RAD51B, AC005280.2, ENSG00000285006, AHSA1, VIPAS39, ENSG00000205579, AL049775.3, SPATA7,
TDP1, PSMC1, ENSG00000287663, ENSG00000279286, ENSG00000258774, CPSF2, NDUFB1, EML1, WARS1, WDR25, SNORD114-27, MIR154, LINC00239, ENSG00000259088, AL118558.3, ENSG00000289482, DYNC1H1, HSP90AA1, MIR4710, ENSG00000279140, PACS2, GABRB3, AC127522.1, FMN1, ENSG00000280396,
CDIN1, MEIS2, AC078909.1, SPRED1, ENSG00000279409, SPTBN5, EHD4, PLA2G4E-AS1, STARD9, MAPDA, LCMT2, RNU6-554P, MFAP1, FRMD5, SLC28A2-AS1, AC051619.11, ARPP19, ENSG00000259393, AC103740.2, SNX1, CIAO2A, RNU5B-1, AC011939.3, SMAD3-AS1, TLE3,
AC009269.3, THAP10, ARIH1, ENSG00000261423, CD276, COMMD4, SIN3A, ENSG00000278991, BCL2A1, ZFAND6, SAXO2, CPEB1, ENSG00000260836, ENSG00000176700, ENSG00000291159, AKAP13, MFGE8, ABHD2, AC013565.3, POLG, POLG-DT, MIR9-3HG, LINC02251, SPATA41, ENSG00000289271,
MPG, ENSG00000261691, SSTR5, SSTR5-AS1, JPT2, MIR6511B1, CEMP1, MIR3178, SNORA3C, PRSS22, AC108134.2, DNAJA3, CDIP1, UBN1, ALG1, NAGPA, SOCS1, RSL1D1, ENSG00000263307, SNX29, NPIPB2, BFAR, AC138932.5, BMERB1, LYRM1,
DCUN1D3, ERI2, CRYM, SMG1P3, AC005632.6, AC005632.3, PDZD9, PALB2, DCTN5, XPO6, GDPD3, ENSG00000288983, FBRS, PHKG2, ZNF646, VKORC1, ENSG00000255439, AC093520.1, AC026471.4, TENT4B, AC106742.1, ENSG00000245694, ADGRG3, CFAP20, ENSG00000260927,
NDRG4, ENSG00000260650, ZDHHC1, AC027682.6, GFOD2, AC020978.6, ENSG00000279621, CDH3, SNTB2, NQO1, NQO1-DT, ENSG00000279412, ENSG00000279815, ENSG00000279123, ENSG00000247324, TAT-AS1, AP1G1, ATXN1L, PMFBP1, ENSG00000261227, TMEM170A, ENSG00000261717, AC009139.1, ENSG00000279378, C16orf46-AS1,
HSD17B2, MTHFSD, FLJ30679, ENSG00000289423, AC136285.3, C16orf95, C16orf95-DT, ENSG00000260498, AC126696.1, RNF166, VPS9D1, RPH3AL-AS1, GLOD4, MRM3, ABR, AC090617.3, ENSG00000263050, ENSG00000279562, ENSG00000279872, ENSG00000280280, PELP1, PELP1-DT, CHRNE, MIR6864, MIR6865,
SLC16A13, ASGR1, EIF5A, GPS2, FGF11, EIF4A1, ENSG00000264772, MIR548H3, ENSG00000251537, AC005324.5, TTC19, ZSWIM7, LINC02090, AC104024.4, MPRIP, FLCN, ENSG00000264187, SREBF1, DRC3, TOM1L2, ENSG00000280198, ALDH3A2, AC068418.1, LOC124903956, AC061975.7,
TRAF4, AC010761.2, FAM222B, ERAL1, TEFM, ENSG00000277511, SPACA3, MIR378J, LASP1, CASC3, LOC105371773, ENSG00000248807, STAT5B, PSME3, NBR1, LOC124904138, MIR2117HG, MIR2117, FZD2, DCAKD, ACBD4, HEXIM2-AS2, ARHGAP27, ENSG00000291175, ENSG00000289729,
SP6, AC018521.2, PICART1, H1-9P, LUC7L3, TMEM100, SRSF1, ENSG00000266086, ENSG00000279069, DDX5, CEP95, ENSG00000264057, RNU6-928P, AC006947.1, ABCA5, GPRC5C, HID1, SLC25A19, MXRA7, AC005837.4, LOC400622, TNRC6C, ENSG00000279886, SOCS3, SOCS3-DT,
PGS1, LOC124900399, RN7SL454P, CYTH1, SLC26A11, SGSH, ACTG1, USP14, LOC105371956, GAPLINC, ENSG00000266373, AC006566.1, MTCL1, ENSG00000263627, AP005482.2, LDLRAD4, RPL23AP77, AC104961.1, CDH2-AS1, DTNA, DTNA-AS1, MIR3929, RMP24, ENSG00000278986, ENSG00000267591,
SKA1, MBD2, TCF4, LOC105372143, RNU6-567P, BCL2, ENSG00000289131, ADNP2, PLPP2, ENSG00000279753, MIDN, DOT1L, PLEKHJ1, SF3A2, MIR6789, TLE6, HMG20B, PIP5K1C, MYDGF, NDUFA11, VMAC, ENSG00000267314, ENSG00000267740, CAPS, AC104532.2,
TNFSF9, TRIP10, ZNF699, RAVER1, AC114271.1, TYK2, PDE4A, DNM2, MIR638, MIR7974, ZNF440, ZNF844, ZNF563, ENSG00000196826, ZNF564, TRMT1, PTGER1, ENSG00000288618, ENSG00000269095, AC010463.3, COPE, DDX49, ZNF43, POP4, AC008507.2,
LSM14A, AC010504.1, ZNF146, ZNF565, ZNF566, ZNF566-AS1, ZNF790, YIF1B, PSMD8, ACTN4, HNRNPL, SIRT2, NFKBIB, SARS2, MRPS12, NCCRP1, GMFG, SAMD4B, AC011445.2, RPS29P26, MAP3K10, PRX, TMEM91, B9D2, CIC,
ZNF45, CEACAM22P, ENSG00000236807, LOC124900431, NKPD1, VASP, EML2-AS1, SYMPK, FOXA3, CCDC61, IGFL4, DACT3-AS1, ENSG00000269014, C5AR2, CABP5, CARD8, SYNGR4, SAXO3, ENSG00000269352, KLK9, ZNF614, PPP2R1A, IL11, SBK3, ZNF865,
ZSCAN5A, ZSCAN5A-AS1, RNF225, ENSG00000233684, RRM2, ENSG00000239899, MIR3125, DDX1, LINC01376, MIR4757, ENSG00000235911, ENSG00000228999, LINC01884, CENPO, PTRHD1, AC013267.2, HADHA, HADHB, IFT172, COX7A2L, C1GALT1C1L, LRPPRC, ENSG00000288707, FBXO11, LOC100506235,
RNU6-634P, LOC107985767, ENSG00000289855, TMEM17, LINC02579, LOC124906140, AC012370.1, CNRIP1, PCBP1, LINC01816, NAGK, AC007881.3, RNU6-105P, LOC112268419, CAPG, GGCX, VAMP8, USP39, KDM3A, CHMP3, ENSG00000283270, TMEM131, TSGA10, LIPT1, ENSG00000273155,
LOC105373514, IL1R2, IL1R1, IL33R, LIMS1, CCDC138, RN7SL297P, CHCHD5, ENSG00000237753, IL1A, IL38, PTPN4, RALB, SAP130, CCNT2, ENSG00000224043, ENSG00000228236, NMI, PKP4-AS1, AC007405.2, METTL8, WIPF1, ATF2, MIR933, AC096649.1,
DUSP19, ZC3H15, SLC39A10, HECW2, RNY4P34, CLK1, NDUFB3, HYCC2, SNORD70B, BMPR2, AC064836.3, CARF, WDR12, FASTKD2, MDH1B, CCNYL1, KANSL1L, AC006994.2, LINC01963, SMARCAL1, ENSG00000235042, DIRC3, GPBAR1, BCS1L, ZNF142,
PRKAG3, MIR375, CFAP65-AS1, ZFAND2B, TUBA4A, TUBA4B, TMEM256P2, FARSB, DOCK10, MIR4439, DAW1, ENSG00000183514, LOC124907995, CAB39, ENSG00000260622, SH3BP4, FAM110A, SDCBP2-AS1, SLC4A11, AL109976.1, SMOX, LINC01751, LINC00687, LOC102606466, AL133331.1,
ENSAP1, SNX5, MGME1, AL121759.2, GZF1, CST9LP2, CST2, ENSG00000279322, AL031668.1, XPOTP1, ACSS2, EDEM2, EIF6, ROMO1, NFS1, EPB41L1, DSN1, MROH8, SNHG17, SACK1D, IFT52, Z98752.4, JPH2, DBNDD2, WFDC6,
ENSG00000291238, SNX21, MMP9, ARFGEF2, RN7SL672P, SALL4, MIMS2, RTF2, APCDD1L, APCDD1L-DT, RTEL1-TNFRSF6B, RTEL1, ATP5PF, GABPA, CYYR1-AS1, AF124730.1, ENSG00000156273, AP000240.1, ENSG00000234703, CBR3-AS1, MORC3, AP000692.2, AP006748.1, PCSEAT, ZBTB21,
ZNF295-AS1, WDR4, MIR6070, ENSG00000288842, LOC101928796, COL6A1, ENSG00000253481, BCL2L13, ATP6V1E1, AC007326.2, ENSG00000260924, ENSG00000289481, CLDN5, LRRC74B, ENSG00000206145, ENSG00000290799, IGLVI-42, IGLV3-22, ZDHHC8BP, GUSBP11, ENSG00000290440, MIF, MIATNB, ENSG00000276991, ENSG00000231369,
PITPNB, TTC28-AS1, ENSG00000277460, HSCB, CCDC117, ZNRF3-AS1, LIF, LIF-AS2, ENSG00000279699, PISD, FBXO7, Z82198.1, TOM1, AL008635.1, Z95114.4, GGA1, APOBEC3C, ENSG00000284554, ENSG00000261202, RRP7A, MCAT, ENSG00000235159, ENSG00000289044, PIM3, TRABD,
AL022328.3, CHL1-AS1, ITPR1, GRM7-AS3, THUMPD3-AS1, SETD5, TADA3, ARPC4, ARPC4-TTLL3, IL17RE, GHRLOS, ENSG00000276678, IQSEC1, SGO1, ENSG00000231304, ZNF385D-AS2, TOP2B, MIR4442, NGLY1, OXSM, ENSG00000287774, DYNC1LI1, ARPP21-AS1, LRRFIP2, DDTP1,
CSRNP1, AC092053.2, ABHD5, LARS2, ENSG00000232455, SACM1L, ENSG00000230530, LRRC2-AS1, CELSR3, ENSG00000228350, USP19, LAMB2, GPX1, ENSG00000283189, RNF123, MST1, TUSC2, RASSF1, RASSF1-AS1, WDR82, APPL1, HESX1, ARF4, ENSG00000272146, AC093418.1,
AC114401.1, AC134508.2, FAM86DP, LINC02018, CADM2, RNU6-712P, RNU6-488P, COL8A1, TFG, ZBTB11, ZBTB11-AS1, CEP97, RDUR, ENSG00000239455, C3orf52, ENSG00000242770, LOLI1, ZBTB20, LOC124909412, GOLGB1, ENSG00000288868, SEMA5B, FAM86JP, LINC02614, SLC41A3,
LOC124909425, CHCHD6, AC112482.2, ENSG00000288769, RPN1, MBD4, IFT122, ENSG00000240006, SLC35G2, KRT18P35, PLOD2, EEF1A1P45, WWTR1, LINC01998, LOC101928105, SSR3, TIPARP, PTX3, RSRC1, IQCJ-SCHIP1, AC092943.2, TRIM59, TRIM59-IFT80, SEC62, FHL1P1,
RPL7L1P8, MCCC1, ALG3, EEF1AKMT4, EEF1AKMT4-ECE2, EPHB3, AC107294.3, NMRAL2P, ETV5, ENSG00000197099, IL1RAP, SDHAP2, PCYT1A, RNU6-821P, ZNF721, AC147067.1, HTT, ENSG00000245468, LOC100422637, CPEB2-DT, NCAPG, DCAF16, RPL31P25, PI4K2B, SMIM20,
ENSG00000288073, LIAS, RPL9, UGDH, UGDH-AS1, AC108471.3, UBE2K, ATP8A1, ENSG00000260519, COMMD8, LOC107986277, NFXL1, SRD5A3-AS1, RNU6-197P, MRPL22P1, ENSG00000205682, UBA6, UBA6-DT, AMTN, GRSF1, SLC4A4, CXCL8, CXCL2, ENSG00000289241, CXCL9,
CNOT6L, SEC31A, THAP9, THAP9-AS1, COPS4, COQ2, AC021192.1, AC104063.1, ENSG00000284968, SMARCAD1, SMARCAD1-DT, STPG2, MANBA, UBE2D3, DKK2, ELOVL6, ENSG00000288913, CAMK2D, ENSG00000289869, PLK4, SCLT1, C4orf33, ELF2, ENSG00000145391, C4orf51,
AC092435.1, TMEM184C, ENSG00000251298, MIR4799, FHIP1A, GATB, ENSG00000288637, PSME2P3, AADAT, HMGB2, ENSG00000288728, AC093849.3, TRIML2, LINC01513, RPS23P5, DNAH5, OTULIN, OTULIN-DT, RETREG1, LINC02223, ENSG00000249359, TMEM183AP2, ENSG00000215158, AGXT2, PRLR,
NUP155, EGFLAM-AS1, EGFLAM-AS5, ENSG00000250629, FYB1, NIM1K, AC008786.1, PDE4D, SMIM15, ENSG00000251279, ENSG00000236068, CDK7, AK6, RAD17, TAF9, ENSG00000249743, ANKDD1B, SCAMP1, SCAMP1-AS1, ENSG00000250330, ZFYVE16, ENSG00000289317, MIR4280, RNU6-524P, CAST,
GIN1, PPIP5K2, PDZPH1P, YTHDC2, DMXL1, ENSG00000249494, PRR16, LOX, PDLIM4, MIR3936, PPP2CA, MIR3661, ENSG00000272772, PITX1, AC008406.3, CDC23, CDC25C, ENSG00000280987, SNHG4, STING1, CD14, WDR55, HARS2, HARS1, PRELID2,
ADRB2, ABLIM3, CSNK1A1, LINC01470, AC091962.1, CNOT8, HAVCR2, ENSG00000249738, TTC1, PTTG1, AC110011.1, CLTB, MIR4281, DUSP22, ENSG00000287265, ENSG00000272277, FARS2-AS1, DSP, DSP-AS1, HIVEP1, PHACTR1, GFOD1, RNF182, AL160400.1, H3C9P,
AL121944.1, ENSG00000289467, ENSG00000290051, ZFP57, HCG20, MUC22, MICA, ABHD16A, ENSG00000204188, RN7SL26P, ENSG00000288879, HMGA1, ZNF76, SRPK1, PIM1, CCDC167, OARD1, TREM1, PEX39, PTK7, TJAP1, AL136131.2, SCIRT, MYMX, RCAN2,
FBXO9, LOC128031835, RNU6-411P, OGFRL1, ENSG00000230309, PKMP3, ENSG00000289988, ASCC3, ENSG00000260000, HACE1, ENSG00000271099, PRDM1, CRYBG1, AL356859.1, RNU6-117P, ENSG00000287044, AL357514.1, FRK, ENSG00000218180, SMPDL3A, PTPRK, ENSG00000289190, MIR548H5, RPS12, SNORD101,
AL355881.1, ENSG00000290029, PHACTR2, SHPRH, ENSG00000289045, GINM1, PCMT1, ULBP1, PPP1R14C, SCAF8, ENSG00000261420, AL136129.1, ENSG00000226445, THBS2, AC073957.1, GPR146, PSMG3, SNX8, CHST12, MIR4648, FBXL18, UMAD1, ENSG00000283549, LINC02889, LOC101927769,
SNORD93, PALS2, CBX3, HNRNPA2B1, MIR550A1, MIR550B1, ENSG00000106540, AC004837.3, GLI3, LOC124901619, POLR2J4, ENSG00000273432, ENSG00000290872, SNHG15, AC073325.1, ENSG00000290107, AC004869.2, ZNF92, GUSB, ENSG00000232546, BUD23, DNAJC30, LIMK1, CCL24, ENSG00000230882,
GNAI1, DMTF1, DMTF1-AS1, AC002456.1, GATAD1, TMBIM7P, TFPI2, ENSG00000234695, AC003092.1, MIR591, RNU6-532P, LMTK2, ARPC1B, PTCD1, CPSF4, ZNF789, ZNF394, SPACDR, PCOLCE-AS1, TRIM56, AC005086.2, FBXL13, ENSG00000243193, ENSG00000225935, HRAT17,
FOXP2, ENSG00000243243, CAV1, CHCHD3, RNU6-92P, AKR1B15, TMEM140, CREB3L2, SLC37A3, NDUFB2, NDUFB2-AS1, TRBJ2-1, TRBJ2-2, TRBJ2-2P, TRBD2, ENSG00000286171, AC073140.2, RNY4, ACTR3C, ATG9B, AGAP3, CHPF2, RHEB, LMBR1, RP1L1,
LOC101929269, ASAH1, ENSG00000245281, CSGALNACT1-AS1, RHOBTB2-AS1, TNFRSF10B-AS1, KCTD9, CDCA2, BNIP3L, SDAD1P1, CLU, MIR3622B, ENSG00000279302, MIR3622A, RBPMS, RBPMS-AS1, LINC03042, AC067817.1, ENSG00000289853, VDAC3, ENSG00000253702, LINC02984, RP1, RPS20, SNORD54,
ENSG00000253603, YTHDF3, ENSG00000270673, DNAJC5B, VCPIP1, C8orf44-SGK3, C8orf44, CPA6, C8orf34, SLCO5A1, SLCO5A1-AS1, AC111149.2, STAU2-AS1, LY96, RNU6-1300P, CASC9, PKIA-AS1, LOC101927040, LOC105375924, ENSG00000254380, RPSAP74, PIP4P2, DPY19L4, ANKRD46, ENSG00000289653,
SYBU, AC024996.1, AC084114.1, HAS2-AS1, FBXO32, LRATD2, CCAT2, AC100822.1, LOC124902026, ENSG00000255050, ZNF623, IQANK1, MIR4664, KANK1-AS1, SMARCA2, RNU6-246P, BNC2, FOCAD, TUBB8P1, C9orf72, TZMP1, TOPORS, ENSG00000288684, AL589642.2, APTX,
DNAI1, FAM219A, FANCG, STOML2, RUSC2, ENSG00000287287, CREB3, TLN1, MIR6853, ZCCHC7, LOC105376034, TOMM5, ENSG00000256966, SMC5, ENSG00000268364, ABHD17B, C9orf85, AL135924.2, ANXA1, GCNT1, TUT7, ENSG00000288903, CDK20, SECISBP2, MIR4290,
ENSG00000236717, CENPP, NOL8, IPPK, MIRLET7A1HG, FBP1, AOPEP, AL157936.1, AL359710.1, KLF4, AL358779.1, RNU6-1039P, ECPAS, ENSG00000271631, BSPRY, ENSG00000227482, TLR4, ENSG00000285082, FBXW2, B3GALT9, STOM, LOC102723324, ARPC5L, AL356309.2, SH2D3C,
MIR3960, NAIF1, AL360268.1, GOLGA2, SWI5, SET, ZER1, SH3GLB2, CRAT, AL391056.2, ASB6, C9orf78, USP20, ENSG00000236658, FIBCD1, GTF3C4, DDX31, OBP2B, GPSM1, DIPK1B, SNORA17B, TOR4A, PLCXD1, ARSL, ENSG00000228459,
LINC03070, AC003685.1, OFD1, CA5B, SCML1, SMS, TAB3, MIR1587, USP9X, ENSG00000223714, ENSG00000288759, ZNF41, ENSG00000196741, SLC35A2, PIM2, ENSG00000289245, USP27X-DT, USP27X, HUWE1, APEX2, UBQLN2, ZXDB, LOC105373244, TAF1, KLHL4,
NRK, ENSG00000289870, WDR44, C1GALT1C1, STAG2, PHF6, MMGT1, SLC9A6, MTMR1, ABCD1, BCAP31, PLXNB3, ENSG00000232725, AGRN, MIB2, AL691432.2, GNB1, ICMT, KLHL21, DNAJC11, ENSG00000228750, RNU1-8P, AL034417.4, EIF2S3P1, RERE,
UBE4B, AL354956.1, MAD2L2, RNU5E-1, AL021155.5, KAZN, DDI2, AL451042.1, CPLANE2, SZRD1, LINC01772, RNU1-1, AL137802.2, ENSG00000285853, PADI1, KLHDC7A, SLC66A1, AKR7A2, MICOS10, MICOS10-DT, ENSG00000270136, ECE1, LYPLA2, AL590609.3, GRHL3
